# lamina propria of pelvic urethra of male

Organism: Mus musculus
Source: Alliance of Genome Resources curated wild-type expression
Aspect: anatomical structure

The lamina propria of pelvic urethra of male (lplur) (syn: peri-epithelial mesenchymal layer of pelvic urethra of male, sub-epithelial mesenchymal layer of pelvic urethra of male) (TS:25-TS:28) is the thin mesenchymal/fibroblastic/stromal cell layer of the pelvic urethra located immediately adjacent to the epithelium, between the epithelium and the muscularis mucosa. Contains connective tissue, marked by pro-collagen. Marked by Snai1, Bmp2 and Foxf1a mRNA at E17. Foxf1a is a marker present in both lamina propria and submucosa of pelvic urethra at E17.

Genes expressed here (27):
- Rspo4 (R-spondin 4): (TS25, RNA in situ) PMID:21936019
- Tdg (thymine DNA glycosylase): (TS28, RNA in situ) PMID:23920106
- Snai1 (snail family zinc finger 1): (TS25, RNA in situ) PMID:21905163
- Aicda (activation-induced cytidine deaminase): (TS28, RNA in situ) PMID:23920106
- Ar (androgen receptor): (TS25, immunohistochemistry) PMID:21905163
- Wnt16 (WNT family member 16): (TS28, RNA in situ) PMID:21936019; (TS25, RNA in situ) PMID:21936019
- Wif1 (Wnt inhibitory factor 1): (TS25, RNA in situ) PMID:23087175; (TS28, RNA in situ) PMID:23087175
- Bmp2 (bone morphogenetic protein 2): (TS25, RNA in situ) PMID:21905163
- Wnt11 (WNT family member 11): (TS25, RNA in situ) PMID:21936019
- Frzb (frizzled-related protein): (TS25, RNA in situ) PMID:21905163
- Mbd4 (methyl-CpG binding domain protein 4): (TS25, RNA in situ) PMID:23920106
- Axin2 (axin 2): (TS25, knock-in reporter) PMID:21936019; (TS25, RNA in situ) PMID:21936019
- Lef1 (lymphoid enhancer binding factor 1): (TS28, RNA in situ) PMID:21936019; (TS25, RNA in situ) PMID:21936019
- Rspo1 (R-spondin 1): (TS25, RNA in situ) PMID:21936019
- Pms2 (PMS1 homolog2, mismatch repair system component): (TS25, RNA in situ) PMID:23920106; (TS28, RNA in situ) PMID:23920106
- Tet2 (tet methylcytosine dioxygenase 2): (TS28, RNA in situ) PMID:23920106; (TS25, RNA in situ) PMID:23920106
- Smug1 (single-strand selective monofunctional uracil DNA glycosylase): (TS28, RNA in situ) PMID:23920106
- Adgre1 (adhesion G protein-coupled receptor E1): (TS25, RNA in situ) PMID:21905163
- Wnt5a (WNT family member 5A): (TS28, RNA in situ) PMID:21936019; (TS25, RNA in situ) PMID:21936019
- Dnmt3b (DNA methyltransferase 3B): (TS25, RNA in situ) PMID:23920106
- Foxf1 (forkhead box F1): (TS25, RNA in situ) PMID:21905163
- Dnmt1 (DNA methyltransferase 1): (TS25, RNA in situ) PMID:23920106; (TS28, RNA in situ) PMID:23920106
- Dnmt3a (DNA methyltransferase 3A): (TS25, RNA in situ) PMID:23920106
- Srd5a2 (steroid 5 alpha-reductase 2): (TS28, RNA in situ) PMID:23087175; (TS25, RNA in situ) PMID:21936019; 2 more
- Wnt5b (WNT family member 5B): (TS28, RNA in situ) PMID:21936019
- Tet1 (tet methylcytosine dioxygenase 1): (TS28, RNA in situ) PMID:23920106; (TS25, RNA in situ) PMID:23920106
- Wnt2b (wingless-type MMTV integration siteWNT): (TS25, RNA in situ) PMID:21936019

Further genes annotated to more specific terms (25):
Wt1 Twist2 Etv1 Twist1 Itga4 Kdm1a Ilf3 Pelo Wnt6 Crabp1 Pdgfrb Wnt9a Elf3 Zeb2 Fzd7 Snai2 Cd44 Ddr2 Ror1 Rnf187 Wnt3a Wnt4 Gata2 Jag1 Wnt2

Identifier: EMAPA:36125
Parent terms: part of mesenchymal layer of pelvic urethra of male
Child terms with annotated genes: lamina propria of ventral pelvic urethra of male (40); lamina propria of dorsal pelvic urethra of male (40)
